# PMC6689410-NIHMS1530453-supplement-3.xlsx-NRF Dep Genelist GSEA-http Software Broadinstitute Org Gsea Msigdb Geneset Page Jsp geneSetName BIOCARTA ARENRF2 PATHWAY NKRF

Organism: Homo sapiens
Source: Enrichr library Rummagene transcription factors
Set type: gene sets mined from supplementary tables of open-access papers
Resource: https://rummagene.com/

Genes (23):
AKR7A2, AKR7A3, AKR7L, CREB1, CRYZ, FOS, FXYD2, GSTA1, GSTA2, GSTA3, GSTA5, HMOX1, HMOX2, JUN, KEAP1, MAFF, MAFG, MAFK, NFE2L2, POR, PRKCA, PRKCB, UGT1A6

Study: PMC6689410
